Relations of Homo sapiens ACYP1 in curated interaction databases, through Pathway Commons

ACYP1 interacts with APP (BioGRID) [PMID 21832049]; E2F1 (BIND) [PMID 12808131]; ERBB3 (IntAct/BioGRID) [PMID 31980649]; HNRNPH1 (BioGRID) [PMID 26760575]; NONO (BioGRID) [PMID 31815296]; SERPINB8 (BioGRID) [PMID 35831314]; TAF1 (BIND) [PMID 12808131]; TRIM67 (BioGRID) [PMID 36215168].